otic placode development
Sus scrofa, Gene Ontology annotations

The process whose specific outcome is the progression of an otic placode over time, from its formation to the mature structure.

Identifier: GO:1905040
Synonyms: placoda otica development
Parent terms: is a ectodermal placode development
Aspect: biological process
Evidence codes: IEA electronic annotation

Genes annotated directly (1):
- NRP1 (neuropilin 1): involved in, IEA
